Immune_Horwitz04_40genes
Homo sapiens, GeneSigDB

TABLE 2. Candidate Expression Markers of Cardiac Allograft Rejection. 40 probe IDs (30 genes) that are altered in acute cellular rejection and returned toward normal in response to augmented immunosuppression. Genes identified in RNA extracted from blood samples obtained during during endomyocardial biopsy from  a cohort of 189 cardiac transplant patients.

Tissue: Immune
Study organism: Human
Platform: affy_U133A
Source paper: PMID 15583081, Table21

Genes (27):
- AC011498.2
- AKIRIN1 (akirin 1)
- APC (APC regulator of Wnt signaling pathway)
- ARRB2 (arrestin beta 2)
- BTF3 (basic transcription factor 3)
- CFLAR (CASP8 and FADD like apoptosis regulator)
- CUL4A (cullin 4A)
- HAPLN4 (hyaluronan and proteoglycan link protein 4)
- HAUS2 (HAUS augmin like complex subunit 2)
- IL17RA (interleukin 17 receptor A)
- LILRA6 (leukocyte immunoglobulin like receptor A6)
- LPAR2 (lysophosphatidic acid receptor 2)
- NAIP (NLR family apoptosis inhibitory protein)
- NFAT5 (nuclear factor of activated T cells 5)
- NPEPPS (aminopeptidase puromycin sensitive)
- PGF (placental growth factor)
- PIGB (phosphatidylinositol glycan anchor biosynthesis class B)
- RP11-87C12.5
- SCD5 (stearoyl-CoA desaturase 5)
- SLC16A3 (solute carrier family 16 member 3)
- SOD2 (superoxide dismutase 2)
- ST13 (ST13 Hsp70 interacting protein)
- TERF2IP (TERF2 interacting protein)
- TMT1A (thiol methyltransferase 1A)
- UQCRB (ubiquinol-cytochrome c reductase binding protein)
- USP34 (ubiquitin specific peptidase 34)
- VPS9D1 (VPS9 domain containing 1)
